# regulation of plasma membrane raft polarization

Organism: Mus musculus
Source: Gene Ontology annotations
Aspect: biological process
Evidence codes: IEA electronic annotation; ISO sequence orthology

Any process that modulates the frequency, rate or extent of plasma membrane raft polarization.

Genes annotated directly (1):
- Gsn (gelsolin): involved in, IEA; ISO

Identifier: GO:1903906
Parent terms: is a regulation of cellular localization; is a regulation of plasma membrane organization
Regulates: regulates plasma membrane raft polarization
